Disease: developmental dysplasia of the hip
Species: Xenopus tropicalis
Database: Alliance of Genome Resources disease annotations
Description: A bone development disease characterized by abnormality of the seating of the femoral head in the acetabulum.
Identifier: DOID:0060930
Synonyms: acetabular dysplasia; DDH; developmental hip dysplasia
Parent terms: is a bone development disease; is a Congenital Hip Dislocation
Child terms with annotated genes: developmental dysplasia of the hip 1 (1)
Evidence codes: IEA electronic annotation

Associated genes (2):
- lrp1 (LDL receptor related protein 1): implicated via orthology, IEA based on LRP1 (Hsa)
- trim33 (tripartite motif containing 33): implicated via orthology, IEA based on TRIM33 (Hsa)

Further genes annotated to more specific terms (1):
- gdf5 (growth differentiation factor 5)
